Organism: Drosophila melanogaster
Source: FlyEnrichr library GO Biological Process GeneRIF Predicted zscore
Set type: genes predicted for the term from their co-expression with genes already linked to it

Genes (119):
- 2mit (2mit)
- 5-HT1A (5-hydroxytryptamine (serotonin) receptor 1A)
- 5-HT2B (5-hydroxytryptamine (serotonin) receptor 2B)
- 5-HT7 (5-hydroxytryptamine (serotonin) receptor 7)
- Ace (Acetylcholine esterase)
- Actbeta (Activin-beta)
- Ae2 (Anion exchanger 2)
- Alk (Anaplastic lymphoma kinase)
- alphaSnap (alpha Soluble NSF attachment protein)
- Aplip1 (APPL-interacting protein 1)
- Appl (beta amyloid protein precursor-like)
- AstA-R1 (Allatostatin A receptor 1)
- AstC-R2 (Allatostatin C receptor 2)
- Atg1 (Autophagy-related 1)
- bchs (blue cheese)
- beat-Ia (beaten path Ia)
- Blimp-1 (Blimp-1)
- brp (bruchpilot)
- bun (bunched)
- Cadps (Calcium-dependent secretion activator)
- CaMKII (Calcium/calmodulin-dependent protein kinase II)
- CASK (CASK)
- Cds (CDP-diacylglycerol synthase)
- cmpy (crimpy)
- comt (comatose)
- Cow (Carrier of Wingless)
- cpo (couch potato)
- cpx (complexin)
- csw (corkscrew)
- Dap160 (Dynamin associated protein 160)
- Dh44-R1 (Diuretic hormone 44 receptor 1)
- dlg1 (discs large 1)
- dnc (dunce)
- Dop1R1 (Dopamine 1-like receptor 1)
- Dop1R2 (Dopamine 1-like receptor 2)
- Drep3 (DNA fragmentation factor-related protein 3)
- Dscam2 (Down syndrome cell adhesion molecule 2)
- eIF4EHP (eukaryotic translation initiation factor 4E homologous protein)
- elav (embryonic lethal abnormal vision)
- FMRFaR (FMRFamide Receptor)
- fred (friend of echinoid)
- futsch (futsch)
- fwe (flower)
- Galphao (G protein alpha subunit o)
- Gfrl (Glial cell line-derived neurotrophic family receptor-like)
- Ggamma1 (G protein gamma subunit 1)
- Hs3st-A (Heparan sulfate 3-O sulfotransferase-A)
- Hs3st-B (Heparan sulfate 3-O sulfotransferase-B)
- jeb (jelly belly)
- lap (like-AP180)
- Lar (Leukocyte-antigen-related-like)
- Lis-1 (Lissencephaly-1)
- List (Lithium-inducible SLC6 transporter)
- Lrp4 (LDL receptor related protein 4)
- mbl (muscleblind)
- mei-P26 (meiotic P26)
- mGluR (metabotropic Glutamate Receptor)
- miple1 (midkine and pleiotrophin 1)
- Nep1 (Neprilysin 1)
- Nep3 (Neprilysin 3)
- Neto (Neuropilin and tolloid-like)
- Nf1 (Neurofibromin 1)
- Nlg2 (Neuroligin 2)
- Nlg3 (Neuroligin 3)
- Nrx-1 (Neurexin 1)
- nSyb (neuronal Synaptobrevin)
- nwk (nervous wreck)
- Oamb (Octopamine receptor in mushroom bodies)
- Octalpha2R (alpha2-adrenergic-like octopamine receptor)
- pan (pangolin)
- Pde6 (Phosphodiesterase 6)
- Pdfr (Pigment-dispersing factor receptor)
- Pdp1 (PAR-domain protein 1)
- pHCl-1 (pH-sensitive chloride channel 1)
- Pka-C1 (Protein kinase, cAMP-dependent, catalytic subunit 1)
- Plc21C (Phospholipase C at 21C)
- pre-mod(mdg4)-AD (pre-mod(mdg4)-AD)
- ps (pasilla)
- Pur-alpha (Purine-rich binding protein-alpha)
- Rab3 (Rab3)
- RabX4 (RabX4)
- Rbfox1 (RNA-binding Fox protein 1)
- Rbp (RIM-binding protein)
- rdgB (retinal degeneration B)
- rg (rugose)
- Rh7 (Rhodopsin 7)
- robo3 (roundabout 3)
- rut (rutabaga)
- Schip1 (Schwannomin interacting protein 1)
- Sema1a (Semaphorin 1a)
- sgg (shaggy)
- Sh (Shaker)
- shakB (shaking B)
- Shal (Shaker cognate l)
- shep (alan shepard)
- shi (shibire)
- side (sidestep)
- Sik2 (Salt-inducible kinase 2)
- Snap25 (Synaptosomal-associated protein 25kDa)
- sNPF (short neuropeptide F precursor)
- sns (sticks and stones)
- sr (stripe)
- stmA (stambha A)
- Sxl (Sex lethal)
- Syn (Synapsin)
- Syt1 (Synaptotagmin 1)
- Syt4 (Synaptotagmin 4)
- Tace (tace)
- tau (tau)
- Ten-a (Tenascin accessory)
- ths (thisbe)
- TkR86C (Tachykinin-like receptor at 86C)
- Tob (Transducer of ERBB2)
- tow (target of wingless)
- toy (twin of eyeless)
- Tusp (tusp)
- unc-104 (uncoordinated-104)
- unc-13 (unc-13)
- wit (wishful thinking)

Gene list: octopamine catabolic process (GO:0046334)
